claudin
Homo sapiens, Harmonizome dataset GeneRIF Biological Term Annotations

Set type: biological term
Association: gene-biological term associations from literature-supported statements describing functions of genes
Measurement: association by literature curation

Genes (32):
- ANXA8L1 (annexin A8 like 1)
- CADM3 (cell adhesion molecule 3)
- CDH1 (cadherin 1)
- CDH5 (cadherin 5)
- CDX2 (caudal type homeobox 2)
- CLDN1 (claudin 1)
- CLDN10 (claudin 10)
- CLDN14 (claudin 14)
- CLDN16 (claudin 16)
- CLDN17 (claudin 17)
- CLDN18 (claudin 18)
- CLDN2 (claudin 2)
- CLDN3 (claudin 3)
- CLDN4 (claudin 4)
- CLDN5 (claudin 5)
- CLDN6 (claudin 6)
- CLDN7 (claudin 7)
- CLDN8 (claudin 8)
- CTNNA3 (catenin alpha 3)
- CTNNB1 (catenin beta 1)
- KRT7 (keratin 7)
- MST1R (macrophage stimulating 1 receptor)
- NPHS1 (NPHS1 adhesion molecule, nephrin)
- OCLN (occludin)
- S100A1 (S100 calcium binding protein A1)
- SOX9 (SRY-box transcription factor 9)
- TACSTD2 (tumor associated calcium signal transducer 2)
- TFF3 (trefoil factor 3)
- TWIST1 (twist family bHLH transcription factor 1)
- VEGFA (vascular endothelial growth factor A)
- VHL (von Hippel-Lindau tumor suppressor)
- ZEB1 (zinc finger E-box binding homeobox 1)
